# transmitter-gated ion channel activity involved in regulation of postsynaptic membrane potential

Organism: Homo sapiens
Source: SynGO

Annotated genes (42):
- CHRNB1 (cholinergic receptor nicotinic beta 1 subunit): PMID 7531341 (intacttissue, nonneuron, patchclamp, knockout, overexpression)
- GRIA4 (glutamate ionotropic receptor AMPA type subunit 4): PMID 21857658 (intacttissue, patchclamp, knockout)
- GLRA1 (glycine receptor alpha 1): PMID 28724750 (intacttissue, patchclamp, knockout)
- GRIK1 (glutamate ionotropic receptor kainate type subunit 1): PMID 24872565 (intacttissue, confocal, patchclamp, antagonist, antibody)
- GLRA2 (glycine receptor alpha 2): PMID 19528249 (intacttissue, patchclamp, knockout)
- GRIA2 (glutamate ionotropic receptor AMPA type subunit 2): PMID 11348590 (intacttissue, patchclamp, overexpression); PMID 29230056 (intacttissue, cultneuron, field, knockout)
- GABRA4 (gamma-aminobutyric acid type A receptor subunit alpha4): PMID 16467523 (intacttissue, patchclamp, antagonist)
- CHRNE (cholinergic receptor nicotinic epsilon subunit): PMID 7531341 (intacttissue, nonneuron, patchclamp, knockout, overexpression); PMID 2423878 (intacttissue, nonneuron, patchclamp, overexpression)
- GRIA1 (glutamate ionotropic receptor AMPA type subunit 1): PMID 10731148 (intacttissue, patchclamp, overexpression); PMID 11431570 (intacttissue, em, overexpression, antibody)
- CHRNA10 (cholinergic receptor nicotinic alpha 10 subunit): PMID 11248107 (nonneuron, patchclamp, overexpression)
- GRIN2D (glutamate ionotropic receptor NMDA type subunit 2D): PMID 18987204 (intacttissue, patchclamp, antagonist)
- CHRNA1 (cholinergic receptor nicotinic alpha 1 subunit): PMID 9221765 (intacttissue, nonneuron, patchclamp, knockout, overexpression)
- CHRNA4 (cholinergic receptor nicotinic alpha 4 subunit): PMID 15044058 (intacttissue, patchclamp, antagonist)
- GRIK5 (glutamate ionotropic receptor kainate type subunit 5): PMID 22345355 (intacttissue, nonneuron, patchclamp, generic, overexpression, antagonist)
- GRIA3 (glutamate ionotropic receptor AMPA type subunit 3): PMID 28103481 (intacttissue, patchclamp, knockout)
- GABRD (gamma-aminobutyric acid type A receptor subunit delta): PMID 14627650 (intacttissue, patchclamp, knockout)
- GABRA6 (gamma-aminobutyric acid type A receptor subunit alpha6): PMID 26134650 (intacttissue, patchclamp, antagonist)
- GRIN2B (glutamate ionotropic receptor NMDA type subunit 2B): PMID 12160751 (intacttissue, patchclamp, overexpression)
- GABRA5 (gamma-aminobutyric acid type A receptor subunit alpha5): PMID 17951598 (intacttissue, patchclamp, antagonist)
- CHRNB4 (cholinergic receptor nicotinic beta 4 subunit): PMID 23811311 (intacttissue, patchclamp, knockout)
- CHRNA7 (cholinergic receptor nicotinic alpha 7 subunit): PMID 15044058 (intacttissue, patchclamp, antagonist)
- GABRA2 (gamma-aminobutyric acid type A receptor subunit alpha2): PMID 22711532 (nonneuron, patchclamp, overexpression)
- GRIN2C (glutamate ionotropic receptor NMDA type subunit 2C): PMID 8987814 (intacttissue, patchclamp, knockout)
- GABRG2 (gamma-aminobutyric acid type A receptor subunit gamma2): PMID 15659595 (cultneuron, patchclamp, knockout, overexpression)
- GRIN2A (glutamate ionotropic receptor NMDA type subunit 2A): PMID 12160751 (intacttissue, patchclamp, overexpression)
- GRIN3A (glutamate ionotropic receptor NMDA type subunit 3A): PMID 24183704 (intacttissue, patchclamp, knockout)
- GRIK2 (glutamate ionotropic receptor kainate type subunit 2): PMID 22345355 (intacttissue, nonneuron, patchclamp, generic, overexpression, antagonist); PMID 9580260 (intacttissue, patchclamp, knockout)
- GABRB2 (gamma-aminobutyric acid type A receptor subunit beta2): PMID 26179122 (intacttissue, patchclamp, knockout)
- GRIN1 (glutamate ionotropic receptor NMDA type subunit 1): PMID 12160751 (intacttissue, patchclamp, overexpression)
- GLRB (glycine receptor beta): PMID 16672662 (intacttissue, patchclamp, knockout)
- GABRE (gamma-aminobutyric acid type A receptor subunit epsilon): PMID 19625540 (intacttissue, patchclamp, antagonist)
- GABRA1 (gamma-aminobutyric acid type A receptor subunit alpha1): PMID 12466441 (intacttissue, patchclamp, knockout, antagonist)
- GABRB1 (gamma-aminobutyric acid type A receptor subunit beta1): PMID 16469775 (intacttissue, patchclamp, antagonist)
- CHRND (cholinergic receptor nicotinic delta subunit): PMID 11435464 (intacttissue, nonneuron, patchclamp, knockout, overexpression)
- GABRA3 (gamma-aminobutyric acid type A receptor subunit alpha3): PMID 22539847 (intacttissue, patchclamp, antagonist); PMID 22666188 (intacttissue, patchclamp, antagonist)
- GABRB3 (gamma-aminobutyric acid type A receptor subunit beta3): PMID 12522165 (intacttissue, patchclamp, knockout)
- GABRR2 (gamma-aminobutyric acid type A receptor subunit rho2): PMID 16420458 (intacttissue, patchclamp, antagonist)
- CHRNG (cholinergic receptor nicotinic gamma subunit): PMID 2423878 (intacttissue, nonneuron, patchclamp, overexpression)
- CHRNA3 (cholinergic receptor nicotinic alpha 3 subunit): PMID 16162937 (intacttissue, patchclamp, knockout)
- CHRNA9 (cholinergic receptor nicotinic alpha 9 subunit): PMID 10875922 (intacttissue, patchclamp, antagonist)
- CHRNB2 (cholinergic receptor nicotinic beta 2 subunit): PMID 23811311 (intacttissue, patchclamp, knockout); PMID 15044058 (intacttissue, patchclamp, antagonist)
- GABRG3 (gamma-aminobutyric acid type A receptor subunit gamma3): PMID 10536013 (intacttissue, cultneuron, confocal, patchclamp, overexpression, antibody)

GO term: GO:1904315
